PD216736
Homo sapiens, Probes & Drugs

Targets (5):
- AKT1 (AKT serine/threonine kinase 1): biochemical pActivity 4.3
- CHEK1 (checkpoint kinase 1): biochemical pActivity 4.3
- FLT3 (fms related receptor tyrosine kinase 3): biochemical pActivity 4.7
- PIM1 (Pim-1 proto-oncogene, serine/threonine kinase): biochemical pActivity 5.1
- PIM3 (Pim-3 proto-oncogene, serine/threonine kinase): biochemical pActivity 5.8
